Set: TRMU
Species: Homo sapiens
Database: Harmonizome dataset NURSA Protein-Protein Interactions
Description: tRNA 5-methylaminomethyl-2-thiouridylate methyltransferase. This nuclear gene encodes a mitochondrial tRNA-modifying enzyme. The encoded protein catalyzes the 2-thiolation of uridine on the wobble positions of tRNA(Lys), tRNA(Glu), and tRNA(Gln), resulting in the formation of 5-taurinomethyl-2-thiouridine moieties. Mutations in this gene may cause transient infantile liver failure. Polymorphisms in this gene may also influence the severity of deafness caused by mitochondrial 12S ribosomal RNA mutations. Alternative splicing results in multiple transcript variants. [provided by RefSeq, Sep 2013] (NCBI Entrez Gene Database, 55687)
Link: http://www.ncbi.nlm.nih.gov/gene/55687
Set type: interacting protein
Association: protein-protein associations by co-occurrence of proteins in complexes recovered using IP-MS
Measurement: protein complex by immuno-precipitation followed by mass spectrometry

Genes (5):
NEB, LRCH2, PLEKHG3, OAS2, MYO18B
